alanine metabolic pathway
Homo sapiens, Rat Genome Database Pathway Ontology annotations

Those metabolic reactions involved in the synthesis, utilization and/or degradation of alanine. Alanine is a non-essential amino acid with roles in glucose and protein metabolism.

Identifier: PW:0000438
Parent terms: is a hydrophobic amino acid metabolic pathway
Evidence codes: EXP inferred from experiment

Genes annotated directly: EXP from SMPDB (5):
- AARS2 (alanyl-tRNA synthetase 2, mitochondrial)
- AGXT (alanine--glyoxylate aminotransferase)
- AARS1 (alanyl-tRNA synthetase 1)
- GPT (glutamic--pyruvic transaminase)
- PC (pyruvate carboxylase)
